Transcription factor: Rorc (RAR-related orphan receptor gamma)
Species: Mus musculus
Database: DoRothEA, low-confidence levels D and E
Confidence scale: A (highest, curated) to E (lowest, predicted from motifs or co-expression)

Confidence D, positive mode of regulation (11):
- Sult2a4 (sulfotransferase family 2A, dehydroepiandrosterone (DHEA)-preferring, member 4)
- Sult2a3 (sulfotransferase family 2A, dehydroepiandrosterone (DHEA)-preferring, member 3)
- Sult2a6 (sulfotransferase family 2A, dehydroepiandrosterone (DHEA)-preferring, member 6)
- Sult2a2 (sulfotransferase family 2A, dehydroepiandrosterone (DHEA)-preferring, member 2)
- Sult2a7 (sulfotransferase family 2A, dehydroepiandrosterone (DHEA)-preferring, member 7)
- Sult2a1 (sulfotransferase family 2A, dehydroepiandrosterone (DHEA)-preferring, member 1)
- Sult2a5 (sulfotransferase family 2A, dehydroepiandrosterone (DHEA)-preferring, member 5)
- Il22 (interleukin 22)
- Il22b (interleukin 22B)
- Il17a (interleukin 17A)
- Sult2a8 (sulfotransferase family 2A, dehydroepiandrosterone (DHEA)-preferring, member 8)
